Organism: Homo sapiens
Source: Harmonizome dataset COSMIC Cell Line Gene CNV Profiles
Set type: cell line
Association: gene-cell line associations by copy number variation of gene across cell lines
Measurement: copy number variation by microarray

Low copy number (8):
EPS15, TTC39A, RNF11, C1orf185, SNORD27, PTPRD, FAF1, CDKN2C

Gene list: TT
